Organism: Homo sapiens
Source: Gene Ontology annotations
Aspect: biological process
Evidence codes: IEA electronic annotation; ISS sequence or structural similarity

Genes annotated directly (2):
- EPHA4 (EPH receptor A4): involved in, ISS; IEA
- QKI (QKI, KH domain containing RNA binding): involved in, ISS; IEA

Further genes annotated to more specific terms (20):
BIN1, BMP2, CLCF1, F2, HES1, HES5, ID2, IL6, LDLR, MAG, MBD1, MIR142, MIR181B1, MIR181C, NOG, NOTCH1, NR1D1, SERPINE2, TREM2, TTBK1

GO term: regulation of astrocyte differentiation
Any process that modulates the frequency, rate or extent of astrocyte differentiation.
Identifier: GO:0048710
Parent terms: is a regulation of glial cell differentiation
Regulates: regulates astrocyte differentiation
Child terms with annotated genes: positive regulation of astrocyte differentiation (10); negative regulation of astrocyte differentiation (9); regulation of astrocyte activation (8)
